Gene list: Narcolepsy
Species: Homo sapiens
Database: Enrichr library Jensen DISEASES
Set type: genes associated with a disease
Resource: http://diseases.jensenlab.org/

Genes (12):
BTRC, C1orf53, CDH13, CDH6, CPT1B, DENND1B, GRM3, HLA-DQA2, KMO, OPN3, OR6C3, TMEM182
